Organism: Homo sapiens
Source: Harmonizome dataset DisGeNET Gene-Disease Associations
Set type: disease
Association: gene-disease associations curated from genetic association studies
Measurement: genetic association by data aggregation from genome-wide association and other genetic association studies

Genes (75):
LSAMP, MNAT1, CCL14, TNF, ABO, WT1, CIAO3, LAMP3, ARID2, LOC105375355, ALB, ST14, IL2, IL6, MTX1, IL7R, ARFGEF1, ANXA1, OPN1LW, CUX1, IL10RB, BTN3A3, HDC, LTA, CIP2A,
IL18R1, IL12B, PIK3R4, HPGDS, HLA-A, GCHFR, TG, SAG, HLA-DPB1, TLR4, CCDC8, CDCA5, TGM1, RIT1, MFSD6, SPINT1, RAB3GAP2, CHAF1A, PER2, CTR9, ABL1, IL12A, IL2RA, SMOC1, IL4R,
HLA-DRB5, ELP1, NDUFS4, AURKA, CANX, BTN2A1, ERVW-1, TFRC, IFNAR1, CDK5R1, MOG, ANPEP, MRC1, IFNG, TNFRSF1A, RIGI, TWIST1, MUC1, TPO, MB, IL10, EBI3, FCN2, CD9, OAS1

Set: Rubella
A viral infectious disease that results_in infection located_in skin, has_material_basis_in Rubella virus, which is transmitted_by droplet spread of oronasal secretions from the infected person through coughing and sneezing, and transmitted_by congenital method. The infection has_symptom rash on the face which spreads to the trunk and limbs, has_symptom fever, has_symptom lymphadenopathy, has_symptom joint pains, has_symptom headache, and has_symptom conjunctivitis. (Human Disease Ontology, DOID_8781)
Link: https://www.disgenet.org/browser/0/1/0/C0035920
